Organism: Homo sapiens
Source: Harmonizome dataset Sanger Dependency Map Cancer Cell Line Proteomics
Set type: cell line
Association: gene-cell line associations by differential expression of genes across cell lines
Measurement: protein expression by mass spectrometry

Higher abundance (100):
ADA, ALDH16A1, ANXA7, ARHGAP17, ASCC3, ASMTL, ATIC, BCCIP, BID, BMP2K, CAB39, CASP1, CCDC50, CCS, CD300A, CD40, CD48, CD58, CDC42, CHMP4A, CLUH, CORO1A, CPOX, CPS1, CSK,
CTSS, DNPEP, EBI3, EIF2D, FAS, FNBP1, GART, GM2A, GMIP, GPATCH1, GPR15, GRN, HSPA4L, IFI35, IFIT3, IGHG3, IL4I1, IPO5, KIFAP3, KLHL40, LAP3, LCP1, LGALS9, MAN2B1, MAPKAPK5,
MBD2, METTL16, NAMPT, NCF2, NDE1, NFKB1, NFKB2, NMI, OVCA2, PCBP3, PCYT1A, PDCD2L, PDCD4, PDLIM1, PIP4K2A, PKHD1, PKN1, PLS1, PMM2, PPA1, PPIG, PREX1, PSME2, RAB3GAP2, RAB8A,
RAB9A, RAP1A, RHOG, SCARB1, SEC24C, SERPINB6, SERPINB9, SH3BGRL, SH3KBP1, SMARCA2, SPAG5, STAT1, STK10, STK38L, STK4, SWAP70, THEMIS2, THOP1, TIGAR, TM7SF3, TRMT2A, UBE2L6, UCHL5, XPNPEP1, ZC3HAV1

Lower abundance (96):
- SLC6A3 (solute carrier family 6 member 3)
- CASK (calcium/calmodulin dependent serine protein kinase)
- NKAP (NFKB activating protein)
- CIB1 (calcium and integrin binding 1)
- AK4 (adenylate kinase 4)
- ASCL3 (achaete-scute family bHLH transcription factor 3)
- SHTN1 (shootin 1)
- COMMD1 (copper metabolism domain containing 1)
- ARHGAP29 (Rho GTPase activating protein 29)
- TPPP (tubulin polymerization promoting protein)
- FARS2 (phenylalanyl-tRNA synthetase 2, mitochondrial)
- NUCB2 (nucleobindin 2)
- DYNLL2 (dynein light chain LC8-type 2)
- DDAH2 (DDAH family member 2, ADMA-independent)
- CFAP70 (cilia and flagella associated protein 70)
- CNOT12 (CCR4-NOT transcription complex subunit 12)
- COBLL1 (cordon-bleu WH2 repeat protein like 1)
- PDE10A (phosphodiesterase 10A)
- WDR13 (WD repeat domain 13)
- FUBP3 (far upstream element binding protein 3)
- HLTF (helicase like transcription factor)
- GTPBP6 (GTP binding protein 6)
- DNTTIP1 (deoxynucleotidyltransferase terminal interacting protein 1)
- SIM2 (SIM bHLH transcription factor 2)
- TOR4A (torsin family 4 member A)
- STK38 (serine/threonine kinase 38)
- DERL1 (derlin 1)
- SDK1 (sidekick cell adhesion molecule 1)
- MIS18A (MIS18 kinetochore protein A)
- LOC105375686 (uncharacterized LOC105375686)
- MYO6 (myosin VI)
- SKI (SKI proto-oncogene)
- EHBP1L1 (EH domain binding protein 1 like 1)
- WASL (WASP like actin nucleation promoting factor)
- VAT1 (vesicle amine transport 1)
- S100A13 (S100 calcium binding protein A13)
- ANKRD30B (ankyrin repeat domain 30B)
- LRRC7 (leucine rich repeat containing 7)
- DPP9 (dipeptidyl peptidase 9)
- SAP130 (Sin3A associated protein 130)
- SERF2 (small EDRK-rich factor 2)
- CXCL11 (C-X-C motif chemokine ligand 11)
- NEDD4L (NEDD4 like E3 ubiquitin protein ligase)
- BICD2 (BICD cargo adaptor 2)
- KDSR (3-ketodihydrosphingosine reductase)
- NIPSNAP1 (nipsnap homolog 1)
- ABLIM1 (actin binding LIM protein 1)
- PHYKPL (5-phosphohydroxy-L-lysine phospho-lyase)
- MRPL34 (mitochondrial ribosomal protein L34)
- GGA1 (golgi associated, gamma adaptin ear containing, ARF binding protein 1)
- MSRB2 (methionine sulfoxide reductase B2)
- MOCS3 (molybdenum cofactor synthesis 3)
- CCDC127 (coiled-coil domain containing 127)
- RCHY1 (ring finger and CHY zinc finger domain containing 1)
- PTDSS2 (phosphatidylserine synthase 2)
- SNRPB2 (small nuclear ribonucleoprotein polypeptide B2)
- CTNNA2 (catenin alpha 2)
- SUDS3 (SIN3A corepressor complex component SDS3)
- TM9SF2 (transmembrane 9 superfamily member 2)
- MPI (mannose phosphate isomerase)
- DHX40 (DEAH-box helicase 40)
- BZW2 (basic leucine zipper and W2 domains 2)
- SNX4 (sorting nexin 4)
- LYRM4 (LYR motif containing 4)
- PLEKHA6 (pleckstrin homology domain containing A6)
- ENDOG (endonuclease G)
- SMIM20 (small integral membrane protein 20)
- KCTD20 (potassium channel tetramerization domain containing 20)
- CTTN (cortactin)
- LPCAT4 (lysophosphatidylcholine acyltransferase 4)
- MYEF2 (myelin expression factor 2)
- PIAS1 (protein inhibitor of activated STAT 1)
- KRT33B (keratin 33B)
- POP7 (POP7 ribonuclease P/MRP subunit)
- ALG5 (ALG5 dolichyl-phosphate beta-glucosyltransferase)
- PLOD3 (procollagen-lysine,2-oxoglutarate 5-dioxygenase 3)
- COG4 (component of oligomeric golgi complex 4)
- TWF1 (twinfilin actin binding protein 1)
- MAN2A1 (mannosidase alpha class 2A member 1)
- TBCEL (tubulin folding cofactor E like)
- TRIM4 (tripartite motif containing 4)
- ACTN1 (actinin alpha 1)
- MYO1B (myosin IB)
- RPTOR (regulatory associated protein of MTOR complex 1)
- MPRIP (myosin phosphatase Rho interacting protein)
- CLTCL1 (clathrin heavy chain like 1)
- NXF1 (nuclear RNA export factor 1)
- LCLAT1 (lysocardiolipin acyltransferase 1)
- GBA1 (glucosylceramidase beta 1)
- NAV1 (neuron navigator 1)
- FAM177A1 (family with sequence similarity 177 member A1)
- EDN3 (endothelin 3)
- MED13 (mediator complex subunit 13)
- HSP90AB3P (heat shock protein 90 alpha family class B member 3, pseudogene)
- ROCK1 (Rho associated coiled-coil containing protein kinase 1)
- PTPRU (protein tyrosine phosphatase receptor type U)

Set: SLVL
cell line derived from B-Cell Non-Hodgkin's Lymphoma Tumour (Cell Model Passports, SIDM00374)
Link: https://cellmodelpassports.sanger.ac.uk/passports/SIDM00374
